# Seizures-scoliosis-macrocephaly syndrome

Organism: Homo sapiens
Source: Orphanet rare diseases and associated genes

Seizures-scoliosis-macrocephaly syndrome is a rare, genetic neurometabolic disorder characterized by seizures, macrocephaly, delayed motor milestones, moderate intellectual disability, scoliosis with no exostoses, muscular hypotonia present since birth, as well as renal dysfunction. Coarse facial features (including hypertelorism and long hypoplastic philtrum) and bilateral cryptorchidism (in males) are also commonly reported. Additional manifestations include abnormal gastrointestinal motility (resulting in constipation, diarrhea, gastroesophageal reflux and dysphagia), gait disturbances, strabismus and ventricular septal defects.

Associated genes (1):
- EXT2 (exostosin glycosyltransferase 2): disease-causing germline mutation(s) (loss of function), PMID:26246518

Identifier: ORPHA:466926
Parent terms: is a Disorder of O-xylosylglycan synthesis; is a Congenital disorder of glycosylation with epilepsy as a major feature; is a Rare syndromic intellectual disability without multiple congenital anomalies/dysmorphic syndrome
